Organism: Homo sapiens
Source: Harmonizome dataset DisGeNET Gene-Disease Associations
Set type: disease
Association: gene-disease associations curated from genetic association studies
Measurement: genetic association by data aggregation from genome-wide association and other genetic association studies

Genes (12):
- ALPP (alkaline phosphatase, placental)
- ASRGL1 (asparaginase and isoaspartyl peptidase 1)
- ATRNL1 (attractin like 1)
- BAP1 (BRCA1 associated deubiquitinase 1)
- CCL27 (C-C motif chemokine ligand 27)
- HMGA2 (high mobility group AT-hook 2)
- KNTC1 (kinetochore associated 1)
- MDM2 (MDM2 proto-oncogene)
- NAT10 (N-acetyltransferase 10)
- PDLIM3 (PDZ and LIM domain 3)
- PTEN (phosphatase and tensin homolog)
- SLPI (secretory leukocyte peptidase inhibitor)

Set: Pleomorphic Lipoma
A lipoma that is characterized by floret giant cells with overlapping nuclei. (Human Disease Ontology, DOID_10192)
Link: https://www.disgenet.org/browser/0/1/0/C0205823
